TG(20:3n6/22:5(4Z,7Z,10Z,13Z,16Z)/22:2(13Z,16Z))
Homo sapiens, Harmonizome dataset HMDB Metabolites of Enzymes

Link: http://www.hmdb.ca/metabolites/HMDB53919
Set type: metabolite
Association: protein-metabolite associations by manual literature curation
Measurement: association by literature curation

Genes (34):
APOA1, APOA4, APOA5, APOB, APOC3, APOE, CD36, CEL, CES1, CETP, CPT1A, CPT1B, CPT2, DGAT1, DGAT2, LIPA, LIPC, LIPE, LIPF, LIPG, LPL, MGLL, MOGAT1, MOGAT2, MOGAT3,
MTTP, P4HB, PLB1, PNLIP, PNLIPRP1, PNLIPRP2, PNPLA3, PNPLA4, SLC27A1
